fibrinogen binding
Rattus norvegicus, Gene Ontology annotations

Binding to fibrinogen, a highly soluble hexameric glycoprotein complex that is found in blood plasma and is converted to fibrin by thrombin in the coagulation cascade.

Identifier: GO:0070051
Parent terms: is a protein-containing complex binding
Aspect: molecular function
Evidence codes: IBA biological aspect of ancestor; IDA direct assay; IEA electronic annotation; ISO sequence orthology

Genes annotated directly (7):
- Mfap2 (microfibril associated protein 2): enables, ISO
- Cdh5 (cadherin 5): enables, IEA; ISO
- Itgb3 (integrin subunit beta 3): contributes to, IDA PMID:11278919; IBA
- Cd47 (Cd47 molecule): enables, ISO
- Thbs1 (thrombospondin 1): enables, IEA; ISO
- Itga2b (integrin subunit alpha 2b): enables, IDA PMID:11278919
- Fbln1 (fibulin 1): enables, IEA; ISO
